Organism: Homo sapiens
Source: miEAA, miRTarBase mature

microRNAs (40):
- hsa-let-7c-5p
- hsa-let-7e-3p
- hsa-let-7f-5p
- hsa-let-7i-5p
- hsa-miR-105-5p
- hsa-miR-1250-3p
- hsa-miR-1252-3p
- hsa-miR-1277-5p
- hsa-miR-146a-5p
- hsa-miR-153-5p
- hsa-miR-190a-3p
- hsa-miR-202-5p
- hsa-miR-2467-3p
- hsa-miR-30a-3p
- hsa-miR-30d-3p
- hsa-miR-30e-3p
- hsa-miR-3123
- hsa-miR-3163
- hsa-miR-3646
- hsa-miR-3678-3p
- hsa-miR-3919
- hsa-miR-3942-3p
- hsa-miR-410-3p
- hsa-miR-4282
- hsa-miR-448
- hsa-miR-4643
- hsa-miR-466
- hsa-miR-4701-5p
- hsa-miR-4756-3p
- hsa-miR-4789-3p
- hsa-miR-4789-5p
- hsa-miR-5011-5p
- hsa-miR-556-3p
- hsa-miR-586
- hsa-miR-6807-5p
- hsa-miR-7-1-3p
- hsa-miR-7-2-3p
- hsa-miR-7158-3p
- hsa-miR-7703
- hsa-miR-7853-5p

microRNA set: COPS8
